Disease: Paronychia Inflammation
Species: Homo sapiens
Database: DisGeNET, all sources
UMLS: C0030578
Class: Disease or Syndrome

Score 0.1 to 0.3 (10):
- KIF1A (kinesin family member 1A)
- LAMA3 (laminin subunit alpha 3)
- LAMB3 (laminin subunit beta 3)
- LAMC2 (laminin subunit gamma 2)
- SCN9A (sodium voltage-gated channel alpha subunit 9)
- STAT3 (signal transducer and activator of transcription 3)
- ADAM17 (ADAM metallopeptidase domain 17)
- RETREG1 (reticulophagy regulator 1)
- SLC39A4 (solute carrier family 39 member 4)
- WNK1 (WNK lysine deficient protein kinase 1)

Score below 0.1, mostly text-mined (1):
EGFR
